ZNF714 (zinc finger protein 714)
Homo sapiens, ChEA3 tissue library, lymphatic

Content: genes co-expressed with the factor in samples of this tissue

Co-expressed genes (300):
ZNF726, RNFT2, ZNF674, ZNF570, ZNF141, ZNF826P, MRPL42, ZNF43, LYRM7, FAM221A, ZNF253, ZNF737, ZNF793, SLC35E3, ZNF708, CEP97, ZNF268, SLC60A2, L2HGDH, PBRM1, ZFP30, CDK12, ZNF557, ZNF8, ZNF490,
CSPG4P12, HMGN1P8, P2RX5-TAX1BP3, ZNF626, EFCAB5, MYLK3, ZNF544, CCDC144BP, ZNF660, PCDHGA8, GMEB1, ZNF506, XRCC2, ZNF320, MPV17L, TRIM72, ZNF774, MRPS17P1, SLC28A2, PEX26, ZNF329, ZNF283, CFAP97D1, RIPPLY3, ZNF527,
ABRAXAS1, TCEANC2, HNRNPA1P40, TMEM192, RUNDC1, ZNF100, SAG, ZNF546, KRABD5, MCPH1, CYB5R5, PHF20L1, NOS1, GPALPP1, RAD54L2, PAAF1, XKR9, RP11-307A17.2, NPAP1, SCAI, PDE6A, NSD1, ZNF675, LMNTD1, MED28,
FOXL2NB, TERB1, ZNF780B, RP11-586D19.1, ZNF738, TSPAN10, SMIM31, LRRC57, CCDC122, RP11-1264N5.1, DDX50P1, BCL11A, AC005281.1, NANOG, PPP5D1P, XPNPEP3, TUT4, ZNF66, NWD1, ZNF492, LRCH3, GNL3L, ACBD7, YWHAQP5, ZNF555,
SPINK9, OPRD1, PFN1P2, SLC25A21, ZNF852, ZNF430, NCOR1, MED17, C17orf75, CDC40, AC016712.1, ZNF790, RP11-503N18.5, CHD6, C2orf81, HNRNPA1P54, KCNA7, MEIOC, MBD5, NKAP, HLA-V, DOP1B, SMAD2, RAD51B, ATP6V0A2,
KIN, ZNF493, ZNF321P, ZNF568, CHD8, CTD-2542C24.2, HYPK, MDM4, MGA, KLC3, MAPKAPK5, FAM120C, ZNF551, RPAIN, CEP135, CACNG8, DISP2, EFCAB11, AC073065.3, KIF6, DMXL1, ZNF616, CTDSPL2, TMEM266, CTD-2245F17.3,
UPF2, CREG2, RHBG, CCDC18, PPIAL4G, EPC1, WDR93, OLA1P3, ZNF567, ZNF396, PCDHA10, ZNF585A, RP11-286N22.8, QRSL1, LRRD1, RHBDD1, ALG11, ESCO1, CFAP107, PDE12, SCAND2P, AC006042.8, MTFMT, ZNF525, ZNF730,
ZNF669, ZNF440, ZNF765, ZNF556, ZNF766, FRRS1L, DDX6, HDIP1, RP3-521E19.3, ERV3-1, ZNF260, ZNF791, TMEM78, SLC52A1, SANBR, RSBN1, RP11-229P13.2, BEND2, CDKL5, GTPBP10, ESR2, ZNF148, CYP4F8, RP11-809N15.3, SMG1,
RP11-124L9.2, ZKSCAN3, PCDHA4, ZNF136, GPR37L1, PCDHA9, LRTOMT, H1-4, HMGB1P21, DOP1A, MTRFR, HAP1, BPTF, GINS4, UBE3A, HINFP, AC110926.4, RP5-1000K24.2, SLC6A20, LINC02210, TMEM131L, AL353898.1, NCMAP, RP11-209M4.1, ZNF101,
BCAS4, G2E3, STRBP, ZFP14, ABHD1, RP11-10O17.1, GABPB2, LIN28A, ZNF382, CCDC144A, LRRC74B, ZNF234, PUS7L, SNAPC3, PLA2G2C, MSI2, IGHVII-30-43, AC005176.2, DCAF16, PSMD10P2, RP11-382D8.5, RNASEH2B, RBM22P2, LRRC58, RP11-111M22.2,
ZNF28, BOD1L1, MGC2752, ZNF519, DLEU1, RPL13AP6, RNF169, RP1-217P22.2, PTGR2, AGO3, ATP10B, ZNF233, ZNF250, PCDHGA6, USF3, INO80, RBM15, ZNF724, RP11-566K19.12, RPP14, KB-1980E6.2, AC012454.4, ZNF776, ZNF875, C2CD3,
RPS2P45, TAF8, RP11-346I3.2, MRLN, RPL29P25, RP11-77H9.1, ZNF559-ZNF177, BNIP3P37, RP11-722G7.1, TUT7, RP11-270M14.1, UTP23, ZRANB3, RBM12B, CNTRL, HYKK, ZNF678, TMEM52B, CEP41, BCL7A, C12orf43, AC008686.1, CA6, ZNF713, ZNF252P
